Organism: Homo sapiens
Source: KEA3, STRING.bind library
Content: physical partners from STRING

Interacting proteins (72):
PDZD2 ARTN GJA1 PLA2G4F MYO3A ITGB6 GFRA1 AKAP5 CDH1 ITGB5 PRKCH PARD3 PLCB2 PRKCE PLCB3 FLNC GDNF KIT MYO3B PRKCB PLA2G4A ITGB1 PICK1 ITGB8 GFRA2
PLCB1 ITGB4 PSPN GNAQ AKAP12 ATP7A GNA11 CHUK PLA2G4D ITGB7 ITGB3 TNNT2 PLA2G4B CALD1 SYT14 RET IRS1 NRTN PLD1 GFRA4 DLG5 LNX1 A1BG-AS1 ITGAV TRIM29
GFRA3 SDC4 GNAZ PRKCD IKBKG MPDZ PRKCQ PARD3B PATJ PLCB4 CD163 PRKCG SRC PLA2G4C SDK1 IKBKB ROBO2 EGFR PLA2G4E DLG4 FLNA TDG

Kinase: PRKCA (protein kinase C alpha)
